Transcription factor: SHOX (SHOX homeobox)
Species: Homo sapiens
Database: ChEA3 tissue library, urinary
Content: genes co-expressed with the factor in samples of this tissue

Co-expressed genes (300):
RP5-994D16.11, RP11-354K4.1, NCALD, CTD-2062F14.2, NEUROD2, RPSAP48, RP11-179A10.2, SLC60A2P1, RP11-38O23.4, LRRC69, RP5-928E24.4, RHOXF2B, RPLP0P2, HMGB1P20, ATAD3C, KCNJ3, NPM1P40, RP11-290O12.1, RP11-324H7.1, HEPACAM, RPS6KA6, SCYL3, KCNJ2, USP8, TNFSF13B,
SNRNP35, FAM161A, TPH1, CCDC170, BTBD7P1, NEUROD1, GMFB, KIN, C9orf78, FGF23, RP11-358L22.2, PRRG3, SLC13A5, LYPD4, COA8, APOBEC3D, RP11-305B6.1, APOOL, ZNF302, RGS16, ZNF835, HNRNPA1P40, RP11-484L7.1, NSRP1, ZC3H8,
MLLT3, RBM22P2, RP11-24B13.2, MPLKIP, ETFBKMT, GDPGP1, SPATA33, PCDHGA10, HDIP1, GUSBP3, LYRM4, ZNF454, REX1BD, DCD, NEK5, GPALPP1, SLC2A4, CICP27, C12orf43, PCDHB1, RP11-154D6.2, CYP20A1, RPAIN, SRGAP1, RP11-118F2.2,
NKAP, RP3-499B10.3, CEP112, TUBD1, LIN52, ZNF397, NME6, RNF168, HYPK, PINLYP, RPL21P10, EMC4, RP11-762H8.2, SAG, RP11-111M22.2, DNAAF10, S1PR2, SGK3, ISY1, CEP41, ZNF660, TRMT10B, RP1-217P22.2, TCHP, CIRSR,
ZNHIT1, MOGAT3, MAP3K13, GTPBP8, RPL3P4, RP11-758N13.3, GOSR1, TMEM266, UQCRHL, ZRSR2, MARVELD2, SLC25A45, C2orf68, ZNG1C, CEP63, YPEL1, SLC4A1AP, RNF115, ZNF26, GRK4, IFT22, GTF2IRD2, CTD-2521M24.4, ORC6, SPATS2,
CEP89, C3orf62, RP11-85L21.5, ZNF677, OPRD1, TCEAL5, UBXN2A, MRPL48, ZNF669, CYP1A2, FAAP24, ZNF583, ZNF326, TCF23, NPHP1, RIC8B, IFT81, FAM204A, FBXO48, USE1, NAP1L6P, CDH7, ZNF99, HRC, CTC-543D15.1,
MIXL1, ZNHIT3, NUCB2, ZNF570, PLEKHD1, GRM6, RP11-270M14.1, CNR2, ZNF568, IGSF6, OR9Q1, RP11-261B23.2, PPM1K, FNBP1P1, PHAX, DRAXIN, GPR82, FAM227A, A1BG, MPIG6B, RP11-339B9.1, KIF3A, DRC9, ZNF793, YWHAZP2,
FBXL18, FFAR4, SCRG1, ZNF620, RHOXF2, GTF2H5, SCN3B, LSM8, DNAAF1, SPN, FOXP1, MITD1, ZC3H13, PAAF1, UPF3A, ABHD18, RP5-1106H14.1, ZNF557, ZNF268, CACNA1A, KARS1P3, CWF19L2, PDE11A, P2RX5-TAX1BP3, KNOP1,
CFAP107, DHODH, ZBTB8B, MYCBPAP, ZNF280B, SNIP1, ZBTB8A, RPS6KA5, FRRS1L, RP11-451G4.2, CNKSR3, MORN3, CSF2RA, WDR93, LINC03042, RP11-480O10.2, KRTAP9-6, CEP135, SWSAP1, RP11-15G8.1, RSBN1L, RP11-644F5.10, RNFT2, AP4S1, MRPL57,
SEPTIN7P2, CHST6, CNTLN, BTN3A2, BNIP3P28, CEACAM8, MPHOSPH8, SPATA17, U2AF1L4, CIBAR1P2, PSMD9, CEP126, C1orf167, CA6, ZNF674, IMMP1L, ZNF843, AC016712.1, PTGIR, RILPL1, CASP6, FSAF1, KCNA7, RP11-58E21.1, UNGP1,
BMPR1B, STAG3L2, KCNG4, TNFRSF13C, RP11-483G21.3, FAM177A1, CTD-2206N4.4, IFT20, ZDHHC8BP, RHD, RPL21P135, SRSF4, HNRNPA1P54, LDLRAD2, IL12RB1, RP11-617J18.1, NUDCD2, CTRC, ZCCHC8, ZNF891, WBP2NL, OTUD6A, MAPDA, ARHGAP19-SLIT1, ZNF396,
ASB18, C22orf39, ZSWIM7, LCTL, CNDP1, PRAM1, C5AR2, HTATSF1P1, RBP1, CHST12, TSPAN31, EPC1, CRB1, PLEKHA3, ZNF829, PDZD7, PCDHGA8, FAM133B, CRX, TLCD2, CACNG8, BCAS4, RP11-2I17.1, MLANA, KCTD19
